# nuclear cap binding complex

Organism: Arabidopsis thaliana
Source: Gene Ontology annotations
Aspect: cellular component
Evidence codes: IBA biological aspect of ancestor; IEA electronic annotation; IPI physical interaction

A conserved heterodimeric protein complex that binds to the 5' terminal cap structure m7G(5')ppp(5')N of nascent eukaryotic RNA polymerase II transcripts such as pre-mRNA and U snRNA. The consists of proteins known as CBP20 and CBP80, binds to cap structures in the nucleus, and is involved in pre-mRNA splicing, 3'-end formation, and RNA nuclear export.

Genes annotated directly (3):
- SE (C2H2 zinc-finger protein SERRATE (SE)): part of, IPI with ABH1, CBP20 PMID:24137006
- CBP20 (CAP-binding protein 20): part of, IPI PMID:19453442; IEA; IBA
- ABH1 (ARM repeat superfamily protein): part of, IPI PMID:19453442; IEA; IBA

Identifier: GO:0005846
Synonyms: nuclear CBC
Parent terms: is a RNA cap binding complex
